Preimplantation epiblast, Embryonic stem cell
Mus musculus, CellMarker 2.0

Papers: Large-scale analysis of imprinting in naive human pluripotent stem cells reveals recurrent aberrations and a potential link to FGF signaling. Stem cell reports 2021 (PMID 34597600)
Tissue: Embryonic stem cell
Condition: normal

Marker genes (1):
- Fgf4 (fibroblast growth factor 4): experiment (PMID 34597600)
